Organism: Escherichia coli K-12
Source: iModulonDB, PRECISE 278
Method: independent component analysis of RNA-seq profiles; genes with weights of opposite sign move in opposite directions

Genes (14):
- ytfE: weight +0.232
- yeaR (DUF1971 domain-containing protein YeaR): weight +0.224
- hmp (nitric oxide dioxygenase): weight +0.202
- yoaG (DUF1869 domain-containing protein YoaG): weight +0.185
- hcp (protein S-nitrosylase): weight +0.155
- ygbA (protein YgbA): weight +0.131
- fdnH (formate dehydrogenase N subunit beta): weight +0.119
- fdnG (formate dehydrogenase N subunit alpha): weight +0.115
- fdnI (formate dehydrogenase N subunit gamma): weight +0.104
- narG (nitrate reductase A subunit alpha): weight +0.101
- yhhQ (queuosine precursor transporter): weight +0.089
- narH (nitrate reductase A subunit beta): weight +0.087
- narJ (nitrate reductase 1 molybdenum cofactor assembly chaperone): weight +0.087
- hcr (NADH oxidoreductase): weight +0.085

iModulon: nitrate-related
Function: Nitric oxide response
Category: Biological Enrichment
